GO term: cyclase activity
Species: Arabidopsis thaliana
Database: Gene Ontology annotations
Description: Catalysis of a ring closure reaction.
Identifier: GO:0009975
Parent terms: is a catalytic activity
Child terms with annotated genes: adenylate cyclase activity (4); guanylate cyclase activity (5); tocopherol cyclase activity (1); lycopene epsilon cyclase activity (1); lycopene beta cyclase activity (1); allene-oxide cyclase activity (4); sabinene synthase activity (1); (-)-E-beta-caryophyllene synthase activity (1); alpha-humulene synthase activity (1)
Aspect: molecular function
Evidence codes: IBA biological aspect of ancestor; IDA direct assay; IEA electronic annotation

Genes annotated directly (4):
- LUT2 (Lycopene beta/epsilon cyclase protein): enables, IEA
- LYC (lycopene cyclase): enables, IEA
- TPS12 (terpenoid synthase 12): enables, IDA PMID:16297850; IBA
- TPS13 (terpenoid synthase 13): enables, IDA PMID:16297850; IBA

Genes annotated directly: enables, IBA (19):
- AT1G31950 (Terpenoid cyclases/Protein prenyltransferases superfamily protein)
- AT1G33750 (Terpenoid cyclases/Protein prenyltransferases superfamily protein)
- AT1G48800 (Terpenoid cyclases/Protein prenyltransferases superfamily protein)
- AT1G48820 (Terpenoid cyclases/Protein prenyltransferases superfamily protein)
- AT1G66020 (Terpenoid cyclases/Protein prenyltransferases superfamily protein)
- AT1G70080 (Terpenoid cyclases/Protein prenyltransferases superfamily protein)
- AT2G23230 (Terpenoid cyclases/Protein prenyltransferases superfamily protein)
- AT3G14490 (Terpenoid cyclases/Protein prenyltransferases superfamily protein)
- AT3G14520 (Terpenoid cyclases/Protein prenyltransferases superfamily protein)
- AT3G14540 (Terpenoid cyclases/Protein prenyltransferases superfamily protein)
- AT3G29110 (Terpenoid cyclases/Protein prenyltransferases superfamily protein)
- AT3G29190 (Terpenoid cyclases/Protein prenyltransferases superfamily protein)
- AT3G29410 (Terpenoid cyclases/Protein prenyltransferases superfamily protein)
- AT3G32030 (Terpenoid cyclases/Protein prenyltransferases superfamily protein)
- AT4G20200 (Terpenoid cyclases/Protein prenyltransferases superfamily protein)
- AT4G20210 (Terpenoid cyclases/Protein prenyltransferases superfamily protein)
- AT5G44630 (Terpenoid cyclases/Protein prenyltransferases superfamily protein)
- AT5G48110 (Terpenoid cyclases/Protein prenyltransferases superfamily protein)
- TS1 (terpene synthase 1)

Further genes annotated to more specific terms (16):
KUP7, AOC3, AT1G68110, AT3G25810, PSKR1, AOC4, NOGC1, AOC2, VTE1, GC1, AT3G14460, AOC1, TPS21, WAKL10, PEPR1, AT1G62590
